Disease: isolated growth hormone deficiency type IB
Species: Homo sapiens
Database: Alliance of Genome Resources disease annotations
Description: An isolated growth hormone deficiency characterized by autosomal recessive inheritance of low but detectable levels of GH, short stature, significantly retarded bone age, and a positive response and immunologic tolerance to growth hormone therapy that has material basis in mutation in the GH1 or GHRHR genes on chromosomes 17q23.3 and 7p14.3, respectively.
Identifier: DOID:0060874
Synonyms: congenital IGHD type IB; congenital isolated GH deficiency type IB; congenital isolated growth hormone deficiency type IB; dwarfism of Sindh; GHRHR-RELATED CONDITION; GHRHR-RELATED DISORDERS
Parent terms: is a isolated growth hormone deficiency; is a pituitary gland disease
Evidence codes: IAGP association of genotype and phenotype

Associated genes (2):
- GH1 (growth hormone 1): implicated, IAGP
- GHRHR (growth hormone releasing hormone receptor): implicated, IAGP
